Organism: Caenorhabditis elegans
Source: WormEnrichr library GO Biological Process AutoRIF
Set type: genes linked to the term through PubMed papers that mention both

Genes (48):
- daf-2 (Insulin-like receptor subunit beta;Protein kinase domain-containing protein;receptor protein-tyrosine kinase)
- daf-12 (Nuclear hormone receptor HR3;Nuclear hormone receptor family member daf-12)
- plx-1 (Sema domain-containing protein)
- mdl-1 (Mad-like protein 1)
- skat-1 (putative amino acid transporter skat-1)
- skn-1 (BZIP domain-containing protein;Protein skinhead-1)
- clec-46 (pseudo)
- aak-2 (5'-AMP-activated protein kinase catalytic subunit alpha-2)
- ins-1 (Insulin-like peptide INSL5)
- sir-2.1 (NAD-dependent protein deacetylase sir-2.1)
- gsto-1 (Glutathione transferase omega-1)
- age-1 (Phosphatidylinositol 3-kinase age-1)
- ins-7 (Insulin-like peptide 7;putative insulin-like peptide beta-type 4)
- rsks-1 (Ribosomal protein S6 kinase beta)
- nhx-2 (Na(+)/H(+) exchanger protein 2)
- hsp-16.2 (Heat shock protein hsp-16.2;SHSP domain-containing protein)
- bec-1 (Beclin homolog)
- mml-1 (BHLH domain-containing protein;Protein WBSCR14 homolog)
- nhr-62 (NR LBD domain-containing protein;Nuclear hormone receptor family member nhr-62)
- mrp-1 (ABC-type glutathione-S-conjugate transporter)
- rheb-1 (GTP-binding protein Rheb homolog 1)
- tub-1 (Tubby protein homolog 1)
- hlh-30 (Helix-loop-helix protein 30)
- let-363 (Target of rapamycin homolog)
- sgk-1 (Serine/threonine-protein kinase sgk-1)
- elt-2 (Transcription factor elt-2)
- athp-2 (Bromodomain adjacent to zinc finger domain protein 1A)
- pha-4 (Defective pharyngeal development protein 4)
- mdt-15 (Mediator of RNA polymerase II transcription subunit 15)
- nhr-80 (Nuclear hormone receptor family member nhr-80)
- abu-15 (Activated in Blocked Unfolded protein response)
- C23G10.1 (Serine/threonine-protein phosphatase C23G10.1)
- dve-1 (Homeobox protein dve-1)
- rict-1 (RICTOR_N domain-containing protein;Rapamycin-insensitive companion of mTOR domain-containing protein)
- lars-1 (Leucine--tRNA ligase)
- daf-16 (Forkhead box protein O)
- atfs-1 (Stress activated transcription factor atfs-1)
- mxl-2 (Max-like protein homolog 2)
- daf-15 (Raptor N-terminal CASPase-like domain-containing protein)
- clec-71 (C-type lectin domain-containing protein)
- hif-1 (Hypoxia-inducible factor 1;PAS domain-containing protein)
- daf-18 (Phosphatidylinositol 3,4,5-trisphosphate 3-phosphatase and dual-specificity protein phosphatase daf-18)
- pmk-1 (Mitogen-activated protein kinase pmk-1)
- pept-1 (Peptide transporter family 1)
- cnnm-5 (Metal transporter cnnm-5)
- sma-2 (Dwarfin sma-2;MH2 domain-containing protein)
- nhr-49 (NR LBD domain-containing protein;Nuclear hormone receptor family member nhr-49)
- hpo-11 (Protein kinase domain-containing protein)

Set: regulation of TOR signaling (GO:0032006)
